Disease: potassium-aggravated myotonia
Species: Homo sapiens
Database: GenCC gene-disease validity submissions
Identifier: MONDO:0018959

Genes (1):
- SCN4A (sodium voltage-gated channel alpha subunit 4): strong (autosomal dominant, Labcorp Genetics (formerly Invitae)) PMID:31609695 PMID:31732390
